GO term: cellular response to growth factor stimulus
Species: Danio rerio
Database: Gene Ontology annotations
Description: Any process that results in a change in state or activity of a cell (in terms of movement, secretion, enzyme production, gene expression, etc.) as a result of a growth factor stimulus.
Identifier: GO:0071363
Parent terms: is a response to growth factor; is a cellular response to endogenous stimulus
Child terms with annotated genes: cellular response to vascular endothelial growth factor stimulus (7); neurotrophin signaling pathway (11); cellular response to fibroblast growth factor stimulus (24); cellular response to epidermal growth factor stimulus (4); cellular response to transforming growth factor beta stimulus (18); cellular response to BMP stimulus (27); cellular response to nerve growth factor stimulus (11)
Aspect: biological process
Evidence codes: IBA biological aspect of ancestor; IEA electronic annotation

Genes annotated directly (3):
- appl1 (adaptor protein, phosphotyrosine interacting with PH domain and leucine zipper 1): involved in, IEA
- dusp22a (dual specificity phosphatase 22a): involved in, IEA
- dusp22b (dual specificity phosphatase 22b): involved in, IEA

Genes annotated directly: involved in, IBA (7):
- acvr1ba (activin A receptor type 1Ba)
- acvr1bb (activin A receptor type 1Bb)
- acvr1c (activin A receptor type 1C)
- acvr2bb (activin A receptor type 2Bb)
- acvrl1 (activin A receptor like type 1)
- bmpr2a (bone morphogenetic protein receptor type 2a)
- tgfbr2l (transforming growth factor beta receptor-like)

Further genes annotated to more specific terms (85):
bmpr1ab, vegfaa, smad2, fgfbp1a, fgf8b, wfikkn1, acvr1l, fgf17, gata3, bmpr1ba, tgfb5, flt4, ndnf, tbx2b, zdhhc16a, gdf6b, foxh1, itgb5, akt1s1, tgfb1b, ccbe1, bmp7b, smad5, ntrk1, ntf4,
churc1, gdf2, smad1, ngfb, fgfr1a, ntrk3b, si:ch211-167j9.5, fgf8a, kidins220b, mstnb, fgfr1b, shoc2, ntrk2b, pde8a, bmp8a, inppl1a, fgfr2, ntf3, nrp1a, fgf19, zdhhc13, kidins220a, smad10a, eng, scube1,
gdf7, rgma, fcho1, frs2b, garem1, tp53, fgfr3, smad4a, ngfa, gdf6a, kdrl, frs2a, frs3, fgf1a, kdr, fgfr4, pde8b, scube3, tgfb3, rgmd, ntrk3a, scube2, dusp3a, fgf16, smad9,
zeb2a, gdf3, fgf3, zyx, ltbp3, ext2, map3k7, cnpy1, tmem100a, dstyk
